Gene list: cardiac muscle cell differentiation (GO:0055007)
Species: Drosophila melanogaster
Database: FlyEnrichr library GO Biological Process GeneRIF
Set type: genes linked to the term through PubMed papers that mention both

Genes (13):
- 192347
- Egfr (Epidermal growth factor receptor)
- DAAM (Dishevelled Associated Activator of Morphogenesis)
- Zasp52 (Z band alternatively spliced PDZ-motif protein 52)
- sd (scalloped)
- Mef2 (Myocyte enhancer factor 2)
- Dscam1 (Down syndrome cell adhesion molecule 1)
- dia (diaphanous)
- bves (bves)
- Zasp66 (Z band alternatively spliced PDZ-motif protein 66)
- unc-5 (unc-5)
- vg (vestigial)
- grk (gurken)
